GO term: single-stranded 3'-5' DNA helicase activity
Species: Escherichia coli K-12
Database: Gene Ontology annotations
Description: Catalysis of the reaction: ATP + H2O = ADP + phosphate, in the presence of single-stranded DNA; drives the unwinding of the DNA helix in the direction 3' to 5'.
Identifier: GO:1990518
Parent terms: is a single-stranded DNA helicase activity; is a 3'-5' DNA helicase activity
Aspect: molecular function
Evidence codes: IDA direct assay

Complexes and other annotated entities (1):
- MutL-UvrD DNA helicase complex: enables, IDA PMID:31757945
